# I-SMAD binding

Organism: Homo sapiens
Source: miEAA, miRPathDB GO Molecular function mature

microRNAs (18):
hsa-miR-125a-5p, hsa-miR-140-5p, hsa-miR-145-5p, hsa-miR-146a-5p, hsa-miR-15b-5p, hsa-miR-199a-5p, hsa-miR-200a-3p, hsa-miR-205-5p, hsa-miR-27a-3p, hsa-miR-27b-3p, hsa-miR-34a-3p, hsa-miR-34a-5p, hsa-miR-34b-5p, hsa-miR-34c-3p, hsa-miR-424-5p, hsa-miR-497-5p, hsa-miR-6072, hsa-miR-6891-3p
